microRNA set: procollagen-proline 3-dioxygenase activity (GO:0019797)
Species: Homo sapiens
Database: miEAA, GO Annotations indirect mature

microRNAs (55):
hsa-miR-1-3p, hsa-miR-125a-3p, hsa-miR-1275, hsa-miR-147a, hsa-miR-149-5p, hsa-miR-155-5p, hsa-miR-203b-3p, hsa-miR-2278, hsa-miR-29a-3p, hsa-miR-29b-3p, hsa-miR-29c-3p, hsa-miR-3154, hsa-miR-331-3p, hsa-miR-335-5p, hsa-miR-3668, hsa-miR-3689d, hsa-miR-4260, hsa-miR-432-5p, hsa-miR-4455, hsa-miR-4468, hsa-miR-450a-2-3p, hsa-miR-4525, hsa-miR-4665-5p, hsa-miR-4677-3p, hsa-miR-4723-5p,
hsa-miR-5010-5p, hsa-miR-5197-3p, hsa-miR-5572, hsa-miR-5682, hsa-miR-5698, hsa-miR-570-3p, hsa-miR-574-5p, hsa-miR-625-5p, hsa-miR-627-5p, hsa-miR-6510-5p, hsa-miR-6740-5p, hsa-miR-6751-5p, hsa-miR-6795-3p, hsa-miR-6803-5p, hsa-miR-6818-5p, hsa-miR-6825-5p, hsa-miR-6826-3p, hsa-miR-6851-5p, hsa-miR-6867-5p, hsa-miR-6870-5p, hsa-miR-6871-3p, hsa-miR-6887-3p, hsa-miR-7106-5p, hsa-miR-7109-5p, hsa-miR-7111-5p,
hsa-miR-765, hsa-miR-767-5p, hsa-miR-7854-3p, hsa-miR-7974, hsa-miR-891b
